ACTH-secreting pituitary adenoma
Homo sapiens, Rat Genome Database disease ontology annotations

A functioning pituitary adenoma that characterized by excess cortisol a primary cause of Cushing's syndrome.

Identifier: DOID:7004
Synonyms: ACTH Producing Pituitary Adenoma; ACTH-producing pituitary adenomas; ACTH-Secreting Pituitary Adenomas; Corticotroph Adenoma; Corticotroph Adenomas; corticotropinoma
Parent terms: is a functioning pituitary adenoma
Evidence codes: EXP inferred from experiment; IAGP association of genotype and phenotype; IEP expression pattern

Genes annotated directly (5):
- AVPR1B (arginine vasopressin receptor 1B): IEP PMID:23884782
- BMP4 (bone morphogenetic protein 4): EXP from CTD PMID:16195406
- USP8 (ubiquitin specific peptidase 8): EXP from CTD PMID:25485838; IAGP from OMIM; IAGP from ClinVar PMID:25741868; 1 more
- AIP (AHR interacting HSP90 co-chaperone): EXP from CTD; IAGP from ClinVar PMID:24050928; IAGP from ClinVar PMID:25741868
- GNAI2 (G protein subunit alpha i2): IAGP from ClinVar
